SLAMF6 (Homo sapiens): relations recorded in curated interaction databases

SLAMF6 interacts with BRICD5 (IntAct/BioGRID) [PMID 32296183]; CLDN19 (IntAct/BioGRID) [PMID 32296183]; CSNK1D (BioGRID) [PMID 33961781]; CXCL14 (BioGRID) [PMID 30204129]; DGAT1 (BioGRID) [PMID 33961781]; DUSP14 (BioGRID) [PMID 33961781]; FPGT (BioGRID) [PMID 33961781]; JAGN1 (IntAct/BioGRID) [PMID 32296183]; LCK (IntAct) [PMID 24688028]; NCR3 (IntAct) [PMID 15153464]; PTPN11 (IntAct/BioGRID/HPRD) [PMID 11489943]; PTPN6 (IntAct/BioGRID/HPRD) [PMID 11489943]; RABAC1 (IntAct/BioGRID) [PMID 32296183]; SELENBP1 (BioGRID) [PMID 33961781]; SH2D1A (IntAct/BioGRID/HPRD) [PMID 11489943, 16920955, 22912825, 23346089, 24688028]; SH2D1B (IntAct) [PMID 16920955, 23346089]; TMBIM6 (IntAct/BioGRID) [PMID 32296183]; TMPPE (IntAct/BioGRID) [PMID 32296183]; ZAP70 (HPRD) [PMID 8756661].